Organism: Homo sapiens
Source: Enrichr library Rummagene signatures
Set type: gene sets mined from supplementary tables of open-access papers
Resource: https://rummagene.com/

Labelled down (16):
CREB1, CRX, ETS1, ETS2, ETV4, FOXJ2, MEIS1, PAX2, PDX1, POU3F2, STAT6, TAL1, TCF12, TNFRSF25, TRIM63, USF2

Set: PMC4496176-oncotarget-06-8687-s003.xls-breast Down-Regulated-00230 Purine Metabolism 29
Study: PMC4496176
